Organism: Mus musculus
Source: miEAA, miRPathDB GO Biological process mature

microRNAs (2):
- mmu-miR-142a-5p
- mmu-miR-186-5p

microRNA set: negative regulation of thrombin-activated receptor signaling pathway
